Organism: Homo sapiens
Source: miEAA, miRPathDB GO Cellular component mature

microRNAs (5):
- hsa-miR-223-3p
- hsa-miR-1294
- hsa-miR-130b-3p
- hsa-miR-6507-5p
- hsa-miR-215-5p

microRNA set: cleavage furrow
